Organism: Mus musculus
Source: miEAA, miRWalk GO mature

microRNAs (15):
- mmu-miR-124-3p
- mmu-miR-126a-3p
- mmu-miR-126a-5p
- mmu-miR-136-5p
- mmu-miR-155-5p
- mmu-miR-15a-5p
- mmu-miR-181a-5p
- mmu-miR-190a-5p
- mmu-miR-223-3p
- mmu-miR-26b-5p
- mmu-miR-324-3p
- mmu-miR-340-5p
- mmu-miR-34b-5p
- mmu-miR-425-5p
- mmu-miR-7b-5p

microRNA set: GO0043966 histone h3 acetylation
